Organism: Canis lupus familiaris
Source: Gene Ontology annotations
Aspect: biological process
Evidence codes: IBA biological aspect of ancestor; IEA electronic annotation; ISS sequence or structural similarity

Genes annotated directly (2):
- AIFM2 (AIF family member 2): involved in, IBA; IEA
- FTH1 (ferritin heavy chain 1): involved in, ISS

Genes annotated directly: involved in, IEA (9):
- NQO1 (NAD(P)H quinone dehydrogenase 1)
- GPX4 (glutathione peroxidase 4)
- HMOX1 (heme oxygenase 1)
- ACLY (ATP citrate lyase)
- SC5D (sterol-C5-desaturase)
- EGLN3 (egl-9 family hypoxia inducible factor 3)
- SLC25A1 (solute carrier family 25 member 1)
- FOXA2 (forkhead box A2)
- NFE2L2 (NFE2 like bZIP transcription factor 2)

GO term: negative regulation of ferroptosis
Any process that stops, prevents, or reduces the frequency, rate or extent of ferroptosis.
Identifier: GO:0110076
Parent terms: is a negative regulation of programmed cell death; is a regulation of ferroptosis
Regulates: negatively regulates ferroptosis
